Organism: Danio rerio
Source: FishEnrichr library GO Molecular Function 2018
Set type: genes annotated to a Gene Ontology molecular function

Genes (11):
p2rx4b, chrnd, p2rx1, p2rx3b, p2rx5, p2rx2, p2rx3a, p2rx4a, p2rx7, p2rx8, nnr

Gene list: excitatory extracellular ligand-gated ion channel activity (GO:0005231)
